Organism: Mus musculus
Source: miEAA, miRWalk Organs mature

microRNAs (1):
mmu-miR-503-5p

microRNA set: Oocytes
